Organism: Bos taurus
Source: Gene Ontology annotations
Aspect: biological process
Evidence codes: IBA biological aspect of ancestor; IEA electronic annotation; ISS sequence or structural similarity

Genes annotated directly (2):
- NRP1 (neuropilin 1): involved in, IBA; IEA
- SULF1 (sulfatase 1): involved in, ISS

Genes annotated directly: involved in, IEA (7):
- BCAR1 (BCAR1 scaffold protein, Cas family member)
- FLT1 (fms related receptor tyrosine kinase 1)
- HSPB1 (heat shock protein family B (small) member 1)
- KDR (kinase insert domain receptor)
- PRKD1 (protein kinase D1)
- PRKD2 (protein kinase D2)
- PTK2B (protein tyrosine kinase 2 beta)

Genes annotated directly: involved in, IBA (4):
- MAPKAPK2 (MAPK activated protein kinase 2)
- PGF (placental growth factor)
- VEGFA
- VEGFB

Further genes annotated to more specific terms (3):
- CLEC14A (C-type lectin domain containing 14A)
- DAB2IP (DAB2 interacting protein)
- SLC31A1 (solute carrier family 31 member 1)

GO term: vascular endothelial growth factor receptor signaling pathway
The series of molecular signals initiated by a ligand binding to a vascular endothelial growth factor receptor (VEGFR) on the surface of the target cell, and ending with the regulation of a downstream cellular process, e.g. transcription.
Identifier: GO:0048010
Synonyms: VEGF receptor signaling pathway; VEGF receptor signalling pathway; VEGFR signaling pathway
Parent terms: is a cell surface receptor protein tyrosine kinase signaling pathway
Child terms with annotated genes: vascular endothelial growth factor receptor-1 signaling pathway (1); vascular endothelial growth factor receptor-2 signaling pathway (4); vascular endothelial growth factor receptor-3 signaling pathway (1)
